Organism: Rattus norvegicus
Source: Gene Ontology annotations
Aspect: biological process
Evidence codes: IEA electronic annotation; ISO sequence orthology

Genes annotated directly (1):
- Cdt1 (chromatin licensing and DNA replication factor 1): involved in, IEA; ISO

GO term: mitotic pre-replicative complex assembly
Any pre-replicative complex assembly involved in mitotic cell cycle DNA replication.
Identifier: GO:1902985
Synonyms: nuclear pre-replicative complex assembly involved in mitotic cell cycle; pre-replicative complex assembly involved in mitotic cell cycle DNA replication
Parent terms: is a pre-replicative complex assembly involved in nuclear cell cycle DNA replication; is a mitotic cell cycle process; part of mitotic DNA replication
